Organism: Mus musculus
Source: TFLink, small- and large-scale evidence (part 1 of 3)

Targets (8255):
1110004F10Rik, 1500011B03Rik, 1700010I14Rik, 1700012A03Rik, 1700056E22Rik, 1700064H15Rik, 1700067P10Rik, 1810010H24Rik, 1810024B03Rik, 1810062G17Rik, 2010315B03Rik, 2210016L21Rik, 2310009B15Rik, 2310022A10Rik, 2310061I04Rik, 2610021A01Rik, 2610318N02Rik, 2810021J22Rik, 2810408A11Rik, 3110001I22Rik, 3110070M22Rik, 3110082J24Rik, 4833439L19Rik, 4921504E06Rik, 4930404H24Rik,
4930408O17Rik, 4930444P10Rik, 4930503L19Rik, 4930519G04Rik, 4930519P11Rik, 4930535I16Rik, 4930553M12Rik, 4930555F03Rik, 4930558K02Rik, 4931422A03Rik, 4933406P04Rik, 4933407L21Rik, 4933408J17Rik, 4933424G06Rik, 4933427D14Rik, 5530401A14Rik, 5730507C01Rik, 5730522E02Rik, 6330409D20Rik, 6430548M08Rik, 6430550D23Rik, 7530416G11Rik, 8030441M13Rik, 9030612E09Rik, 9130008F23Rik,
9130213A22Rik, 9530068E07Rik, A130057D12Rik, A330017A19Rik, A430033K04Rik, A630076J17Rik, A730061H03Rik, A730071L15Rik, A930002H24Rik, A930003A15Rik, A930004D18Rik, AA474408, Aadat, Aagab, Aak1, Aamdc, Aamp, Aanat, Aars2, Aarsd1, Aasdh, Aasdhppt, Aatk, Abat, Abca17,
Abca2, Abca3, Abca5, Abcb4, Abcb6, Abcb8, Abcb9, Abcc1, Abcc10, Abcc5, Abcc8, Abce1, Abcf1, Abcf2, Abcf3, Abcg1, Abcg2, Abhd10, Abhd11, Abhd12, Abhd15, Abhd16a, Abhd17a, Abhd18, Abhd2,
Abhd4, Abhd5, Abhd8, Abi1, Abitram, Abl1, Abl2, Ablim1, Ablim2, Ablim3, Abr, Abraxas1, Abt1, Abtb1, Abtb2, Abtb3, Acaa1a, Acaca, Acacb, Acad10, Acad11, Acad12, Acad8, Acadsb, Acap2,
Acap3, Acat1, Acat2, Acbd3, Acbd4, Acbd5, Acer2, Ache, Acly, Aco1, Acot13, Acot7, Acot8, Acox1, Acp2, Acsbg1, Acsf2, Acsf3, Acsl1, Acsl3, Acsl4, Acsl6, Acss3, Actb, Actc1,
Actg1, Actl10, Actl11, Actl6a, Actl6b, Actn2, Actn3, Actn4, Actr10, Actr1b, Actr2, Actr3, Actrt3, Acvr1, Acvr1b, Acvr1c, Acvr2a, Acy1, Adam10, Adam11, Adam15, Adam17, Adam19, Adam22, Adam23,
Adam9, Adamts1, Adamts17, Adamts18, Adamts2, Adamts3, Adamts6, Adamts7, Adamts8, Adamtsl2, Adamtsl3, Adamtsl5, Adap1, Adar, Adarb2, Adck1, Adck5, Adcy3, Adcy7, Adcy9, Adcyap1r1, Add1, Adgb, Adgra2, Adgra3,
Adgrb1, Adgrb2, Adgrb3, Adgre5, Adgrg1, Adgrl1, Adgrl2, Adgrl3, Adi1, Adipor1, Adk, Adnp, Adnp2, Ado, Adora2b, Adpgk, Adprh, Adprhl1, Adprs, Adra1d, Adrb1, Adrm1, Adsl, Adss1, Adss2,
Aebp1, Aebp2, Afap1, Afdn, Aff1, Aff2, Aff4, Afg1l, Afg2a, Afg3l1, Afg3l2, Afmid, Afp, Aftph, Agap1, Agap2, Agap3, Agbl3, Agbl5, Agfg1, Agfg2, Agk, Ago1, Ago3, Agpat1,
Agpat2, Agpat3, Agpat4, Agps, Agrn, Agtpbp1, Agtrap, Ahctf1, Ahcyl1, Ahdc1, Ahi1, Ahsa1, Ahsa2, Aicda, Aida, Aif1l, Aifm2, Aig1, Aimp1, Aip, Aire, Airim, Ajap1, Ajm1, Ak1,
Ak3, Ak4, Ak5, Ak6, Ak9, Akap1, Akap10, Akap13, Akap17b, Akap5, Akap7, Akap8l, Akap9, Akip1, Akirin1, Akirin2, Akr1a1, Akr1b1, Akr1b10, Akr1b8, Akr1c19, Akt1, Akt1s1, Akt2, Akt3,
Aktip, Alcam, Aldh18a1, Aldh1a3, Aldh1l2, Aldh3a2, Aldh3b3, Aldh4a1, Aldh7a1, Aldh9a1, Alg1, Alg10, Alg11, Alg12, Alg13, Alg2, Alg3, Alg5, Alg6, Alg8, Alg9, Alk, Alkal1, Alkbh3, Alkbh4,
Alkbh5, Alkbh6, Alkbh7, Alms1, Alox12, Alpi, Alpk1, Alpl, Als2, Alyref, Alyref2, Ambra1, Amd1, Amdhd1, Amer2, Amfr, Ammecr1l, Amn1, Amotl1, Amotl2, Ampd2, Ampd3, Amph, Amz1, Amz2,
Anapc1, Anapc10, Anapc11, Anapc13, Anapc15, Anapc16, Anapc2, Anapc4, Anapc5, Ang, Angel2, Angpt1, Angptl2, Angptl4, Ank1, Ank2, Ank3, Ankef1, Ankhd1, Ankib1, Ankle2, Ankmy2, Ankra2, Ankrd10, Ankrd12,
Ankrd13a, Ankrd13c, Ankrd16, Ankrd17, Ankrd2, Ankrd24, Ankrd26, Ankrd28, Ankrd29, Ankrd34a, Ankrd34b, Ankrd35, Ankrd37, Ankrd39, Ankrd40, Ankrd44, Ankrd46, Ankrd50, Ankrd54, Ankrd55, Ankrd6, Ankrd9, Anks1, Anks1b, Anks3,
Ankzf1, Anln, Ano10, Ano4, Ano5, Ano6, Ano7, Ano8, Anp32a, Anp32b, Antxr2, Anxa5, Anxa6, Ap1ar, Ap1b1, Ap1g1, Ap1m1, Ap1s2, Ap2a1, Ap2a2, Ap2b1, Ap2m1, Ap2s1, Ap3b2, Ap3d1,
Ap3m1, Ap3m2, Ap3s2, Ap4b1, Ap4m1, Ap5b1, Ap5m1, Ap5s1, Ap5z1, Apaf1, Apba1, Apba2, Apbb1, Apbb2, Apbb3, Apc, Apc2, Api5, Apip, Aplp1, Aplp2, Apobec2, Apobec3, Apoo, App,
Appl1, Appl2, Aqp11, Aqp3, Arap1, Arap2, Arb2a, Arcn1, Areg, Arel1, Arf1, Arf2, Arf3, Arf4, Arf5, Arf6, Arfgap1, Arfgap2, Arfgef3, Arfip1, Arfrp1, Arglu1, Arhgap1, Arhgap12, Arhgap17,
Arhgap18, Arhgap19, Arhgap20, Arhgap21, Arhgap22, Arhgap23, Arhgap26, Arhgap28, Arhgap29, Arhgap32, Arhgap33, Arhgap35, Arhgap39, Arhgap4, Arhgap40, Arhgap42, Arhgap44, Arhgap6, Arhgdia, Arhgdig, Arhgef1, Arhgef10, Arhgef12, Arhgef19, Arhgef2,
Arhgef3, Arhgef37, Arhgef4, Arhgef40, Arhgef7, Arhgef9, Arid1a, Arid1b, Arid2, Arid3a, Arid3b, Arid4a, Arid4b, Arid5a, Arih1, Ark2c, Ark2n, Arl1, Arl10, Arl15, Arl16, Arl2bp, Arl3, Arl4a, Arl4c,
Arl4d, Arl5a, Arl5b, Arl6, Arl6ip1, Arl6ip5, Arl6ip6, Arl8a, Arl8b, Armc1, Armc10, Armc2, Armc6, Armc8, Armc9, Armcx1, Armcx4, Armh3, Arnt, Arnt2, Arpc1a, Arpc2, Arpc5l, Arpp21, Arrb2,
Arrdc1, Arrdc3, Arrdc4, Art1, Art5, Arv1, Arvcf, Arx, Asah1, Asap1, Asap2, Asb15, Asb2, Asb3, Asb7, Asb8, Ascc1, Ascc3, Ascl4, Asf1a, Asgr1, Ash2l, Asic1, Asic2, Asic3,
Asic4, Asic5, Asns, Asnsd1, Aspdh, Asph, Asphd1, Asphd2, Aspscr1, Ass1, Astn1, Asxl1, Asxl2, Asxl3, Atad1, Atad2, Atad3a, Atad5, Atat1, Ate1, Atf2, Atf3, Atf4, Atf5, Atf6,
Atf6b, Atf7, Atf7ip, Atg10, Atg101, Atg12, Atg13, Atg14, Atg16l1, Atg16l2, Atg2a, Atg3, Atg4a, Atg4b, Atg4c, Atg4d, Atg5, Atg7, Atg9a, Atl1, Atl2, Atl3, Atm, Atoh7, Atosa,
Atosb, Atox1, Atp10d, Atp12a, Atp13a2, Atp1a1, Atp1a3, Atp1b1, Atp1b2, Atp1b3, Atp2a2, Atp2b1, Atp2b2, Atp2c1, Atp4a, Atp5f1a, Atp5f1c, Atp5f1d, Atp5f1e, Atp5mc1, Atp5mc2, Atp5mc3, Atp5mf, Atp5mj, Atp5pb,
Atp5pd, Atp5pf, Atp5po, Atp6ap1, Atp6v0a1, Atp6v0b, Atp6v0d1, Atp6v0e, Atp6v1a, Atp6v1b1, Atp6v1b2, Atp6v1c1, Atp6v1e2, Atp6v1f, Atp6v1g1, Atp6v1g2, Atp6v1h, Atp7a, Atp7b, Atp8a1, Atp8b1, Atp8b2, Atp8b5, Atp9a, Atpaf1,
Atpaf2, Atpsckmt, Atr, Atraid, Atrip, Atrn, Atrnl1, Atxn1, Atxn10, Atxn1l, Atxn2, Atxn2l, Atxn7, Atxn7l1, Atxn7l2, Atxn7l3, Atxn7l3b, AU040320, AU041133, Auh, Aup1, Aurka, Aurkaip1, Auts2, Avp,
Avpi1, AW554918, Axin2, Axl, AY074887, Azi2, Azin1, B3galnt1, B3galt1, B3galt2, B3galt4, B3galt5, B3galt6, B3gat3, B3gnt5, B3gnt7, B3gnt9, B4galnt1, B4galnt4, B4galt1, B4galt2, B4galt4, B4galt5, B4galt6, B4galt7,
B9d1, B9d2, Baalc, Babam1, Babam2, Bacc1, Bace1, Bach1, Bach2, Bad, Bag2, Bag5, Bahcc1, Baiap2, Bambi, Banf1, Banp, Bap1, Basp1, Batf2, Baz1a, Baz1b, Baz2b, Bbc3, Bbip1,
Bbof1, Bbs10, Bbs12, Bbs5, Bbs7, Bbs9, BC024978, BC034090, BC049762, BC106179, Bcar1, Bcar3, Bcas1, Bcas2, Bcas3, Bcat1, Bcat2, Bccip, Bche, Bckdha, Bckdhb, Bckdk, Bcl11a, Bcl2, Bcl2l1,
Bcl2l11, Bcl2l12, Bcl2l13, Bcl6, Bcl7a, Bcl7b, Bcl7c, Bcl9, Bclaf1, Bco1, Bcor, Bcorl1, Bdh2, Bean1, Begain, Bend3, Bend5, Best1, Bet1, Bex1, Bfar, Bfsp2, Bhlha15, Bhlhb9, Bhlhe22,
Bhlhe41, Bicc1, Bicd1, Bicd2, Bicdl1, Bin1, Birc2, Birc5, Birc6, Blcap, Blmh, Bloc1s1, Bloc1s3, Bloc1s5, Bloc1s6, Bltp1, Bltp3a, Blvra, Blvrb, Blzf1, Bmf, Bmp3, Bmp8a, Bmpr1a, Bmpr1b,
Bmyc, Bnc2, Bnip3, Bnip3l, Boc, Bod1, Bod1l, Bola1, Bola2, Boll, Bop1, Bora, Borcs5, Borcs6, Bpgm, Bpifa1, Bpifa3, Bpnt1, Brap, Brca1, Brca2, Brcc3, Brd2, Brd3, Brd4,
Brd8, Brd9, Brdt, Brf2, Bri3bp, Brinp2, Brip1, Brme1, Brms1, Brms1l, Brox, Brpf1, Brpf3, Brsk2, Bscl2, Bsdc1, Bsg, Bsn, Bst1, Btbd10, Btbd19, Btbd3, Btbd6, Btbd7, Btbd8,
Btc, Btd, Btf3l4, Btg2, Btg3, Btnl10, Btrc, Bub3, Bud23, Bud31, Bzw1, C1d, C1galt1, C1qbp, C1ql3, C1qtnf2, C1qtnf4, C1qtnf6, C2, C2cd3, Ca2, Ca7, Caap1, Cab39, Cab39l,
Cabcoco1, Cabin1, Cables2, Cabp1, Cabyr, Cacfd1, Cacna1a, Cacna1b, Cacna1c, Cacna1d, Cacna1e, Cacna1h, Cacna1s, Cacna2d1, Cacna2d2, Cacna2d3, Cacna2d4, Cacnb1, Cacnb2, Cacnb3, Cacnb4, Cacng7, Cacul1, Cacybp, Cad,
Cadm1, Cadm2, Cadm3, Cadm4, Cadps, Cage1, Calm1, Calm2, Calm3, Calr, Calu, Camk1d, Camk2a, Camk2b, Camk2d, Camk2n1, Camkk2, Camkmt, Camkv, Camsap2, Camsap3, Camta1, Camta2, Cand1, Cant1,
Cap2, Capn1, Capn10, Capn12, Capn15, Capn7, Capns1, Caprin1, Caprin2, Capza1, Capza2, Capzb, Card19, Carf, Carhsp1, Carm1, Carmil1, Carmil3, Carnmt1, Cartpt, Casc3, Casd1, Cask, Casp2, Casp3,
Casp8ap2, Cast, Castor2, Casz1, Cat, Catip, Catsper2, Cbarp, Cbfa2t2, Cbfa2t3, Cblc, Cbll1, Cbln1, Cbln3, Cbr4, Cbs, Cbx1, Cbx2, Cbx4, Cbx5, Cbx7, Cbx8, Cc2d1a, Cc2d1b, Cc2d2a,
Ccar2, Ccdc107, Ccdc116, Ccdc12, Ccdc122, Ccdc124, Ccdc126, Ccdc127, Ccdc134, Ccdc14, Ccdc141, Ccdc146, Ccdc148, Ccdc149, Ccdc150, Ccdc157, Ccdc158, Ccdc159, Ccdc163, Ccdc167, Ccdc171, Ccdc18, Ccdc186, Ccdc191, Ccdc192,
Ccdc24, Ccdc25, Ccdc28b, Ccdc30, Ccdc34, Ccdc38, Ccdc40, Ccdc43, Ccdc47, Ccdc50, Ccdc51, Ccdc59, Ccdc61, Ccdc62, Ccdc63, Ccdc66, Ccdc69, Ccdc71, Ccdc73, Ccdc77, Ccdc85a, Ccdc85b, Ccdc88a, Ccdc88c, Ccdc89,
Ccdc9, Ccdc90b, Ccdc91, Ccdc92, Ccdc92b, Ccdc97, Cchcr1, Ccin, Cckar, Ccl2, Ccl25, Ccm2, Ccna1, Ccna2, Ccnd3, Ccndbp1, Ccne1, Ccng2, Ccnh, Ccni, Ccnj, Ccnjl, Ccnl1, Ccnl2, Ccno,
Ccnt1, Ccnt2, Ccnyl1, Ccp110, Ccpg1, Ccsap, Ccser1, Ccser2, Cct4, Cct5, Cct6b, Cct7, Cct8, Ccz1, Cd164, Cd1d1, Cd2, Cd200, Cd244a, Cd24a, Cd276, Cd2ap, Cd320, Cd37, Cd3g,
Cd47, Cd55, Cd55b, Cd63, Cd82, Cd9, Cdadc1, Cdan1, Cdc14a, Cdc16, Cdc20b, Cdc25a, Cdc25b, Cdc34, Cdc37, Cdc37l1, Cdc40, Cdc42bpa, Cdc42bpb, Cdc42ep2, Cdc42ep3, Cdc42ep4, Cdc42se1, Cdc42se2, Cdc45,
Cdc6, Cdc7, Cdc73, Cdca2, Cdca3, Cdca4, Cdca5, Cdca8, Cdcp2, Cdh10, Cdh11, Cdh13, Cdh2, Cdh23, Cdh24, Cdh4, Cdh7, Cdh8, Cdhr3, Cdin1, Cdipt, Cdiptos, Cdk11b, Cdk12, Cdk13,
Cdk17, Cdk19, Cdk20, Cdk2ap1, Cdk2ap2, Cdk4, Cdk5, Cdk5r1, Cdk5r2, Cdk5rap1, Cdk5rap2, Cdk5rap3, Cdk6, Cdk7, Cdk8, Cdk9, Cdkl1, Cdkl2, Cdkl3, Cdkl5, Cdkn1a, Cdkn2a, Cdkn2b, Cdkn2d, Cdnf,
Cdon, Cdpf1, Cdr2l, Cds1, Cds2, Cdyl, Cebpg, Cebpz, Cebpzos, Cecr2, Celf1, Celf2, Celf3, Celf4, Celf5, Celsr1, Celsr2, Celsr3, Cemip2, Cenatac, Cend1, Cenpa, Cenpb, Cenpc1, Cenpe,
Cenpf, Cenph, Cenpk, Cenpl, Cenpm, Cenpo, Cenps, Cenpt, Cenpu, Cenpv, Cenpw, Cep104, Cep120, Cep131, Cep135, Cep152, Cep162, Cep164, Cep170, Cep19, Cep192, Cep20, Cep290, Cep295nl, Cep350,
Cep41, Cep44, Cep57, Cep57l1, Cep63, Cep68, Cep70, Cep72, Cep76, Cep78, Cep83, Cep85l, Cep95, Cep97, Cept1, Cerkl, Cers1, Cers5, Cers6, Cetn2, Cetn3, Cetn4, Cfap119, Cfap184, Cfap20,
Cfap206, Cfap20dc, Cfap251, Cfap298, Cfap299, Cfap44, Cfap45, Cfap52, Cfap54, Cfap61, Cfap69, Cfap97, Cfap97d1, Cfap97d2, Cfl1, Cflar, Cggbp1, Cgn, Cgrrf1, Chac2, Chadl, Chaf1b, Champ1, Chchd1, Chchd3,
Chchd4, Chchd5, Chchd7, Chd1l, Chd2, Chd3, Chd6, Chd7, Chd8, Chd9, Chdh, Chek1, Chek2, Cherp, Chfr, Chga, Chid1, Chka, Chkb, Chl1, Chmp1a, Chmp3, Chmp4b, Chmp6, Chmp7,
Chn1, Chn2, Chodl, Chordc1, Chp1, Chpf, Chpf2, Chrac1, Chrd, Chrdl1, Chrm1, Chrna4, Chrna7, Chrnb4, Chst10, Chst11, Chst12, Chst15, Chst2, Chst3, Chsy1, Chsy3, Chtop, Chuk, Churc1,
Ciao1, Ciapin1, Ciart, Cib1, Cib2, Cib3, Cib4, Cibar1, Cibar2, Cic, Cidea, Cilk1, Cimip2a, Cimip2b, Cimip2c, Cimip5, Cinp, Cip2a, Cipc, Cirbp, Cisd1, Cisd2, Cish, Cit, Cited1,
Cited2, Ciz1, Ckap2l, Ckap5, Ckb, Cks1b, Clasp1, Clasp2, Clasrp, Clba1, Clca3a2, Clcc1, Clcn2, Clcn3, Clcn4, Clcn5, Clcn6, Clcn7, Cldn11, Cldn12, Cldn34c1, Cldnd1, Clec2d, Clhc1, Clic1,
Clic4, Clip1, Clip3, Clk2, Clk4, Cln3, Cln5, Cln6, Cln8, Clnk, Clock, Clptm1l, Clpx, Clrn1, Clstn2, Clstn3, Clta, Cltc, Cluh, Cmas, Cmc4, Cmip, Cmklr1, Cmpk1, Cmss1,
Cmtm7, Cmtr1, Cmtr2, CN725425, Cnbd2, Cnbp, Cndp2, Cnih3, Cnksr2, Cnn3, Cnnm1, Cnnm2, Cnnm3, Cnot10, Cnot11, Cnot12, Cnot2, Cnot4, Cnot6, Cnot6l, Cnot7, Cnot8, Cnppd1, Cnpy1, Cnpy2,
Cnpy3, Cnr1, Cnrip1, Cnst, Cntn1, Cntn2, Cntn4, Cntn5, Cntn6, Cntnap2, Cntrl, Coa4, Coa5, Coa8, Coasy, Cog1, Cog2, Cog3, Cog4, Cog5, Cog7, Cog8, Coil, Col11a1, Col16a1,
Col19a1, Col27a1, Col2a1, Col4a2, Col8a1, Col9a2, Commd1, Commd1b, Commd3, Commd7, Comtd1, Cop1, Copa, Copb1, Copb2, Copg2, Coprs, Cops3, Cops4, Cops6, Cops7a, Cops8, Copz1, Copz2, Coq2,
Coq4, Coq5, Coq6, Coq8a, Coq8b, Coq9, Coro1a, Coro1b, Coro1c, Coro2a, Coro2b, Coro7, Cotl1, Cox10, Cox15, Cox16, Cox17, Cox18, Cox19, Cox20, Cox4i1, Cox5a, Cox5b, Cox5b-ps, Cox6a1,
Cox6b1, Cox7a2, Cox7a2l, Cox8a, Cox8b, Coxfa4, Cpa2, Cpa6, Cpap, Cpd, Cpeb1, Cpeb2, Cpeb3, Cpeb4, Cplane1, Cplx1, Cpm, Cpn1, Cpne1, Cpne4, Cpne9, Cpped1, Cpsf1, Cpsf2, Cpsf3,
Cpsf4l, Cpsf6, Cpsf7, Cpt1a, Cpt2, Cptp, Cpxm2, Cpz, Cracd, Cracr2b, Cradd, Cramp1, Crat, Crbn, Creb1, Creb3, Creb3l1, Creb3l3, Creb5, Crebl2, Crebzf, Creld1, Creld2, Crem, Crim1,
Crip2, Cript, Crkl, Crlf2, Crlf3, Crls1, Crmp1, Crnkl1, Crocc, Crot, Crtac1, Crtc1, Crtc2, Cry2, Cryba1, Crybg1, Cryl1, Cryz, Cryzl1, Cryzl2, Cs, Csdc2, Csde1, Cse1l, Csf1,
Csf1r, Csk, Csmd1, Csnk1a1, Csnk1d, Csnk1g1, Csnk1g2, Csnk1g3, Cspg5, Cspp1, Csrnp1, Csrnp2, Csrnp3, Csrp1, Csrp2, Cst3, Cstad, Cstf1, Cstf2, Cstf2t, Cstf3, Ctbp1, Ctbp2, Ctbs, Ctc1,
Ctcf, Ctdsp2, Ctdspl2, Cth, Ctnna2, Ctnnb1, Ctnnbip1, Ctnnbl1, Ctnnd1, Ctnnd2, Ctns, Ctps1, Ctr9, Ctsa, Ctsc, Cttn, Cttnbp2, Cttnbp2nl, Ctu1, Ctu2, Ctxn1, Cuedc1, Cuedc2, Cul1, Cul2,
Cul4a, Cul5, Cul7, Cul9, Cuta, Cutc, Cux1, Cux2, Cwc25, Cxadr, Cxcr4, Cxxc1, Cxxc4, Cxxc5, Cyb561d2, Cyb5a, Cyb5b, Cyb5d1, Cyb5d2, Cyb5r4, Cycs, Cyfip1, Cyfip2, Cygb, Cyhr1,
Cyld, Cyp11a1, Cyp1b1, Cyp20a1, Cyp24a1, Cyp27a1, Cyp2r1, Cyp2u1, Cyp39a1, Cyp46a1, Cyp4x1, Cyp51, Cyp7b1, Cyren, Cyria, Cyrib, Cys1, Cystm1, Cyth1, Cyth2, Czib, D030025P21Rik, D130043K22Rik, D16Ertd472e, D17H6S53E,
D3Ertd751e, D430019H16Rik, D430041D05Rik, D5Ertd579e, D630044L22Rik, D630045J12Rik, D7Ertd443e, Daam1, Daam2, Dab1, Dab2ip, Dact1, Dact3, Dad1, Dag1, Dalrd3, Dap, Dapk1, Dapk2, Dapk3, Dars1, Dars2, Daxx, Dazap2, Dbf4,
Dbh, Dbi, Dbn1, Dbndd1, Dbnl, Dbp, Dbpht2, Dbr1, Dbt, Dcaf11, Dcaf12, Dcaf13, Dcaf15, Dcaf17, Dcaf5, Dcaf6, Dcaf7, Dcaf8, Dcakd, Dcbld2, Dcc, Dcdc2a, Dchs1, Dclk1, Dclk2,
Dclre1a, Dclre1b, Dclre1c, Dcp1b, Dcp2, Dcph1, Dcps, Dctn1, Dctn2, Dctn3, Dctn5, Dctn6, Dctpp1, Dcun1d3, Dcun1d4, Dda1, Ddah1, Ddah2, Ddb1, Ddhd1, Ddhd2, Ddi2, Ddias, Ddit3, Ddit4,
Ddit4l, Ddost, Ddr1, Ddrgk1, Ddx18, Ddx21, Ddx24, Ddx25, Ddx27, Ddx31, Ddx39a, Ddx39b, Ddx41, Ddx42, Ddx43, Ddx47, Ddx50, Ddx51, Ddx54, Ddx59, Ddx6, Deaf1, Decr2, Dedd, Def6,
Def8, Dele1, Dennd10, Dennd11, Dennd1a, Dennd1b, Dennd2a, Dennd3, Dennd4b, Dennd5a, Dennd5b, Dennd6b, Denr, Depdc1b, Dera, Derl1, Derl2, Derl3, Desi1, Desi2, Det1, Dexi, Dffb, Dgat1, Dgat2,
Dgcr2, Dgcr6, Dgcr8, Dgka, Dgke, Dgkg, Dgki, Dgkq, Dgkz, Dglucy, Dguok, Dhcr24, Dhcr7, Dhdds, Dhfr, Dhodh, Dhps, Dhrs1, Dhrs11, Dhrs13, Dhrs3, Dhrs7, Dhtkd1, Dhx15, Dhx16,
Dhx29, Dhx30, Dhx32, Dhx33, Dhx34, Dhx35, Dhx38, Dhx40, Dhx8, Dhx9, Diablo, Diaph1, Diaph2, Diaph3, Dicer1, Dido1, Dip2b, Dipk1b, Dipk1c, Dipk2a, Diras1, Dis3l, Disc1, Disp1, Disp2,
Disp3, Dixdc1, Dkc1, Dlg3, Dlg4, Dlg5, Dlgap1, Dlgap2, Dlgap4, Dlgap5, Dlk1, Dll1, Dll3, Dlx1, Dmac2, Dmac2l, Dmpk, Dmrtb1, Dmtf1, Dmwd, Dmxl1, Dmxl2, Dnaaf1, Dnaaf11, Dnaaf19,
Dnaaf4, Dnaaf5, Dnah2, Dnah9, Dnai1, Dnai3, Dnai4, Dnai7, Dnaja1, Dnaja2, Dnaja3, Dnaja4, Dnajb1, Dnajb11, Dnajb12, Dnajb2, Dnajb4, Dnajb5, Dnajb6, Dnajb9, Dnajc1, Dnajc10, Dnajc11, Dnajc13, Dnajc14,
Dnajc16, Dnajc18, Dnajc19, Dnajc2, Dnajc24, Dnajc25, Dnajc4, Dnajc5, Dnajc6, Dnajc7, Dnajc8, Dnal4, Dnali1, Dnase1l3, Dnase2a, Dnhd1, Dnlz, Dnm1, Dnm2, Dnm3, Dnmt1, Dnpep, Dnttip2, Doc2a, Doc2b,
Dock3, Dock7, Dock9, Dohh, Dok5, Dok6, Dolk, Dolpp1, Donson, Dop1a, Dop1b, Dot1l, Dpcd, Dpf1, Dph3, Dph5, Dph6, Dph7, Dpm1, Dpp10, Dpp3, Dpp4, Dpp6, Dpp8, Dpp9,
Dpy19l1, Dpy19l3, Dpy19l4, Dpy30, Dpyd, Dpys, Dpysl2, Dpysl3, Dpysl5, Dr1, Dram1, Draxin, Drc10, Drc2, Drc3, Drc8, Drg2, Drgx, Drosha, Dscam, Dsg2, Dsn1, Dst, Dstn, Dstyk,
Dtd1, Dtd2, Dtl, Dtnb, Dtwd1, Dtx1, Dtymk, Duox2, Dus1l, Dus2, Dus4l, Dusp1, Dusp10, Dusp12, Dusp14, Dusp15, Dusp18, Dusp22, Dusp26, Dusp28, Dusp29, Dusp3, Dusp5, Dusp6, Dusp7,
Dut, Dux, Duxf4, Dvl2, Dvl3, Dxo, Dydc1, Dym, Dync1i1, Dync1i2, Dync1li1, Dync1li2, Dync2i1, Dync2li1, Dynll1, Dynll2, Dynlt1, Dynlt3, Dynlt4, Dyrk1a, Dyrk1b, Dyrk2, Dyrk3, Dzank1, Dzip1,
Dzip1l, Dzip3, E030030I06Rik, E130116L18Rik, E2f1, E2f2, E2f3, E2f5, E2f6, E2f7, E2f8, E4f1, Eaf2, Eapp, Ears2, Ebag9, Ebf1, Ebf2, Ebf4, Ebp, Ecd, Ece1, Ece2, Echdc1, Echs1,
Eci1, Ecpas, Ecscr, Ect2, Eda, Edem1, Edem3, Edf1, Edil3, Ednrb, Eea1, Eed, Eef1a1, Eef1a2, Eef1akmt1, Eef1akmt2, Eef1akmt3, Eef1akmt4, Eef1b2, Eef1d, Eef1e1, Eef1g, Eef2, Eef2k, Eef2kmt,
Eefsec, Eeig1, Efcab10, Efcab5, Efcab6, Efcab7, Efcab9, Efcc1, Efhc1, Efhd2, Efl1, Efna2, Efna3, Efnb1, Efnb2, Efnb3, Efr3b, Efs, Eftud2, Egf, Egfem1, Egfl7, Egflam, Egln1, Egr2,
Ehbp1, Ehd1, Ehd3, Ehd4, Ehf, Ehmt1, Ehmt2, Eid1, Eid2, Eif1a, Eif1b, Eif2a, Eif2ak3, Eif2ak4, Eif2b1, Eif2b2, Eif2b3, Eif2b4, Eif2b5, Eif2d, Eif2s3x, Eif3a, Eif3b, Eif3h, Eif3i,
Eif4a1, Eif4a2, Eif4a3, Eif4a3l1, Eif4b, Eif4e, Eif4e2, Eif4e3, Eif4ebp2, Eif4enif1, Eif4g2, Eif4g3, Eif4h, Eif5, Eif5a, Eif5a2, Eif5b, Eif6, Eipr1, Elac2, Elapor1, Elapor2, Elavl1, Elavl2, Elavl3,
Elavl4, Elf1, Elf2, Elfn2, Elk1, Elk4, Ell, Ell2, Elmo1, Elmo2, Elmod1, Elmod2, Elmod3, Eloc, Elovl2, Elovl5, Elovl7, Elp1, Elp2, Elp3, Elp4, Elp6, Emc1, Emc10, Emc3,
Emc6, Emc7, Emc8, Emc9, Eme1, Emg1, Emid1, Eml1, Eml2, Eml6, Emsy, Emx1, Emx2, En2, Enah, Enc1, Endov, Engase, Enkd1, Enkur, Eno1, Eno2, Eno4, Enoph1, Enox1,
Enox2, Enpp2, Enpp4, Enpp5, Entpd1, Entpd5, Entpd6, Entpd7, Entr1, Eny2, Eogt, Ep300, Ep400, Epb41, Epb41l1, Epb41l4a, Epb41l4b, Epb41l5, Epb42, Epc1, Epc2, Epg5, Epha10, Epha3, Epha4,
Epha5, Epha6, Epha7, Epha8, Ephb1, Ephb2, Ephb3, Ephb6, Ephx4, Epm2aip1, Epn1, Epn3, Epo, Epor, Eprs1, Eps8l2, Eral1, Erbb3, Erbb4, Erc1, Ercc3, Ercc4, Ercc5, Ercc6, Ercc8,
Erfe, Erg28, Ergic1, Ergic2, Ergic3, Erh, Eri3, Erich1, Erich2, Erich5, Erich6, Erlec1, Erlin1, Erlin2, Ermap, Ermp1, Ern1, Erp29, Erp44, Esco1, Esd, Esf1, Espn, Esrra, Esyt1,
Etaa1, Etf1, Etfa, Etfdh, Etfrf1, Ethe1, Etl4, Etnk1, Etnk2, Etv3, Etv5, Etv6, Eva1b, Eva1c, Evc2, Evi5, Evl, Ewsr1, Exd1, Exo5, Exoc1, Exoc3, Exoc4, Exoc5, Exoc6,
Exoc6b, Exoc7, Exoc8, Exosc1, Exosc2, Exosc3, Exosc4, Exosc5, Exosc7, Exosc8, Ext1, Extl1, Extl3, Eya1, Ezr, F2r, F7, F8, Fa2h, Faah, Faap100, Fabp5, Fabp7, Fadd, Fads2,
Fads3, Fads6, Faf1, Fahd2a, Faim, Fam110a, Fam110b, Fam111a, Fam114a2, Fam117b, Fam120a, Fam124a, Fam124b, Fam131a, Fam133b, Fam135b, Fam13a, Fam13b, Fam13c, Fam149b, Fam151b, Fam161a, Fam161b, Fam162a, Fam168a,
Fam171a1, Fam171a2, Fam171b, Fam174a, Fam184a, Fam185a, Fam187b, Fam193a, Fam193b, Fam20b, Fam20c, Fam216a, Fam219a, Fam219b, Fam220a, Fam221a, Fam221b, Fam222a, Fam222b, Fam227b, Fam229b, Fam234a, Fam234b, Fam241a, Fam241b,
Fam3c, Fam53a, Fam53b, Fam72a, Fam76a, Fam76b, Fam78a, Fam78b, Fam8a1, Fam90a1b, Fam91a1, Fam98a, Fanca, Fancc, Fancd2, Fancf, Fanci, Fank1, Far1, Farp1, Farp2, Fars2, Farsa, Fasn, Fastk,
Fastkd3, Fau, Faxc, Fbf1, Fbh1, Fblim1, Fbln1, Fbn1, Fbn2, Fbrsl1, Fbxl12, Fbxl13, Fbxl14, Fbxl16, Fbxl17, Fbxl18, Fbxl19, Fbxl2, Fbxl20, Fbxl21, Fbxl3, Fbxl4, Fbxl5, Fbxo11, Fbxo16,
Fbxo2, Fbxo21, Fbxo22, Fbxo24, Fbxo25, Fbxo28, Fbxo3, Fbxo30, Fbxo31, Fbxo32, Fbxo33, Fbxo34, Fbxo38, Fbxo39, Fbxo44, Fbxo45, Fbxo46, Fbxo5, Fbxo6, Fbxo7, Fbxo8, Fbxo9, Fbxw11, Fbxw17, Fbxw7,
Fbxw8, Fbxw9, Fcho1, Fcho2, Fchsd2, Fcmr, Fdft1, Fdps, Fdxacb1, Fech, Fem1a, Fem1b, Fermt1, Fermt2, Ferry3, Fez1, Fgd3, Fgd4, Fgd6, Fgf13, Fgf15, Fgf18, Fgf20, Fgf22, Fgf5,
Fgf9, Fgfr1, Fgfr1op2, Fgfr2, Fgfr3, Fggy, Fhdc1, Fhip1b, Fhip2a, Fhit, Fhl1, Fhl2, Fhl3, Fhl4, Ficd, Fig4, Fign, Fignl1, Fip1l1, Fis1, Fiz1, Fkbp11, Fkbp1a, Fkbp2, Fkbp3,
Fkbp4, Fkbp5, Fkbp6, Fkbp8, Flcn, Flii, Flot1, Flrt1, Flrt3, Flt1, Flvcr1, Fmc1, Fmn1, Fmn2, Fmnl1, Fmnl2, Fmnl3, Fmo1, Fn1, Fn3k, Fnbp1, Fnbp1l, Fnbp4, Fndc11, Fndc3a,
Fndc4, Fndc8, Fnip1, Fnta, Fntb, Fos, Fosb, Fosl2, Foxa3, Foxf2, Foxj3, Foxk1, Foxm1, Foxn2, Foxn3, Foxo4, Foxo6, Foxp1, Foxp2, Foxp4, Foxred2, Fpgs, Fpgt, Fra10ac1, Fras1,
Frat1, Frem1, Frg2f1, Frmd4a, Frmd4b, Frmd5, Frmd6, Frmpd1, Frmpd4, Frs2, Fry, Fscn1, Fstl4, Fth1, Fto, Fubp3, Fundc2, Fuom, Furin, Fus, Fut1, Fut8, Fut9, Fuz, Fv1,
Fxyd3, Fyb1, Fyn, Fyttd1, Fzd1, Fzd2, Fzd3, Fzd4, Fzr1, G2e3, G3bp1, G3bp2, G430095P16Rik, G6pc3, Gab2, Gab3, Gabarapl2, Gabbr1, Gabpa, Gabpb1, Gabpb2, Gabra2, Gabra5, Gabrb3, Gabrg3,
Gadd45a, Gadd45g, Gak, Gale, Galk1, Galk2, Galns, Galnt1, Galnt10, Galnt13, Galnt15, Galnt16, Galnt17, Galnt18, Galnt2, Galnt4, Galntl6, Galp, Galt, Gamt, Gan, Ganab, Gapdh, Gapvd1, Gar1,
Garem2, Garin1b, Garin5a, Garre1, Gart, Gas1, Gas2, Gas2l3, Gas6, Gas7, Gatad2a, Gatad2b, Gatb, Gatc, Gatd1, Gatd3a, Gba2, Gbe1, Gbx2, Gca, Gcc2, Gcdh, Gcfc2, Gcg, Gck,
Gclc, Gclm, Gcn1, Gcnt2, Gcsh, Gdap1l1, Gde1, Gdf1, Gdf3, Gdf6, Gdf9, Gdi1, Gdi2, Gdpd1, Gdpd5, Gdpgp1, Gem, Gemin8, Gen1, Get1, Get4, Gfm2, Gfod1, Gfra1, Gfra2,
Gfus, Gga2, Gga3, Ggact, Ggct, Ggh, Ggnbp1, Ggnbp2, Ggps1, Ggt7, Ghitm, Ghrh, Gid4, Gigyf2, Ginm1, Gins1, Gins2, Gins3, Gipc2, Gipr, Git1, Git2, Gjd2, Gje1, Gk5,
Gkap1, Glb1, Glb1l, Glb1l2, Glce, Gldc, Gle1, Gli1, Gli2, Glipr2, Glis2, Glmn, Glo1, Glod4, Glrb, Glrx, Glrx2, Glrx3, Glrx5, Gls, Gls2, Glt1d1, Glt8d1, Gltp, Glul

Transcription factor: Neurod2 (neurogenic differentiation 2)
